# resistance to chemicals: decreased (sodium chloride)

Organism: Candida albicans SC5314
Source: Candida Genome Database phenotype annotations

Genes whose perturbation gives this phenotype (3):
- CMP1 (calcineurin catalytic subunit A): null, homozygous diploid, classical genetics PMID:12933882
- ERG3 (C-5 sterol desaturase): null, homozygous diploid, classical genetics PMID:29789366
- HOG1 (mitogen-activated protein kinase): null, homozygous diploid, classical genetics PMID:23261427

Parent terms: is a resistance to chemicals: decreased
